Organism: Homo sapiens
Source: miEAA, KEGG mature

microRNAs (345):
hsa-let-7b-5p, hsa-let-7d-5p, hsa-let-7f-1-3p, hsa-miR-1-3p, hsa-miR-100-5p, hsa-miR-106a-5p, hsa-miR-106b-5p, hsa-miR-10a-5p, hsa-miR-10b-5p, hsa-miR-1206, hsa-miR-1207-5p, hsa-miR-122-3p, hsa-miR-124-3p, hsa-miR-1250-3p, hsa-miR-1255b-2-3p, hsa-miR-125b-2-3p, hsa-miR-1264, hsa-miR-1268a, hsa-miR-1269a, hsa-miR-1269b, hsa-miR-128-3p, hsa-miR-1281, hsa-miR-1282, hsa-miR-1288-3p, hsa-miR-129-5p,
hsa-miR-1290, hsa-miR-1298-5p, hsa-miR-1303, hsa-miR-1304-3p, hsa-miR-1307-3p, hsa-miR-130a-3p, hsa-miR-130b-3p, hsa-miR-130b-5p, hsa-miR-132-3p, hsa-miR-1343-3p, hsa-miR-142-3p, hsa-miR-144-3p, hsa-miR-144-5p, hsa-miR-148b-3p, hsa-miR-150-5p, hsa-miR-154-5p, hsa-miR-155-5p, hsa-miR-15a-5p, hsa-miR-15b-3p, hsa-miR-15b-5p, hsa-miR-16-1-3p, hsa-miR-16-5p, hsa-miR-17-5p, hsa-miR-182-3p, hsa-miR-1827,
hsa-miR-186-3p, hsa-miR-186-5p, hsa-miR-190a-3p, hsa-miR-191-5p, hsa-miR-1910-3p, hsa-miR-1915-3p, hsa-miR-192-5p, hsa-miR-193b-3p, hsa-miR-195-5p, hsa-miR-197-3p, hsa-miR-19a-3p, hsa-miR-19b-3p, hsa-miR-200b-3p, hsa-miR-200c-3p, hsa-miR-205-5p, hsa-miR-2053, hsa-miR-20a-5p, hsa-miR-20b-5p, hsa-miR-211-3p, hsa-miR-2110, hsa-miR-2116-3p, hsa-miR-212-3p, hsa-miR-215-5p, hsa-miR-218-5p, hsa-miR-219a-2-3p,
hsa-miR-221-3p, hsa-miR-222-3p, hsa-miR-2276-3p, hsa-miR-24-3p, hsa-miR-2467-3p, hsa-miR-26a-1-3p, hsa-miR-26a-5p, hsa-miR-26b-5p, hsa-miR-27b-3p, hsa-miR-301a-3p, hsa-miR-301b-3p, hsa-miR-302a-3p, hsa-miR-302b-3p, hsa-miR-302c-3p, hsa-miR-302d-3p, hsa-miR-302e, hsa-miR-3074-5p, hsa-miR-30a-5p, hsa-miR-30c-5p, hsa-miR-3125, hsa-miR-3160-3p, hsa-miR-3163, hsa-miR-3182, hsa-miR-3183, hsa-miR-324-3p,
hsa-miR-326, hsa-miR-329-5p, hsa-miR-331-3p, hsa-miR-335-5p, hsa-miR-339-5p, hsa-miR-33a-5p, hsa-miR-33b-5p, hsa-miR-340-5p, hsa-miR-34a-5p, hsa-miR-361-3p, hsa-miR-3612, hsa-miR-3658, hsa-miR-3662, hsa-miR-3666, hsa-miR-3667-3p, hsa-miR-3679-3p, hsa-miR-3680-3p, hsa-miR-3682-5p, hsa-miR-369-3p, hsa-miR-3690, hsa-miR-372-3p, hsa-miR-373-3p, hsa-miR-374a-5p, hsa-miR-374b-3p, hsa-miR-374b-5p,
hsa-miR-375-3p, hsa-miR-377-5p, hsa-miR-378a-3p, hsa-miR-378b, hsa-miR-378c, hsa-miR-378d, hsa-miR-378e, hsa-miR-378f, hsa-miR-378h, hsa-miR-378i, hsa-miR-3908, hsa-miR-3916, hsa-miR-3921, hsa-miR-3942-5p, hsa-miR-410-3p, hsa-miR-422a, hsa-miR-423-3p, hsa-miR-424-5p, hsa-miR-425-5p, hsa-miR-4251, hsa-miR-4252, hsa-miR-4254, hsa-miR-4257, hsa-miR-4261, hsa-miR-4277,
hsa-miR-4284, hsa-miR-429, hsa-miR-4295, hsa-miR-431-5p, hsa-miR-4314, hsa-miR-4421, hsa-miR-4433b-5p, hsa-miR-4436b-3p, hsa-miR-4446-5p, hsa-miR-4450, hsa-miR-4457, hsa-miR-4469, hsa-miR-4477a, hsa-miR-448, hsa-miR-4485-5p, hsa-miR-4487, hsa-miR-4496, hsa-miR-450b-5p, hsa-miR-4515, hsa-miR-4524b-3p, hsa-miR-454-3p, hsa-miR-4632-5p, hsa-miR-4636, hsa-miR-4638-5p, hsa-miR-4646-3p,
hsa-miR-4653-5p, hsa-miR-4659a-3p, hsa-miR-4659b-3p, hsa-miR-4668-3p, hsa-miR-4682, hsa-miR-4695-5p, hsa-miR-4699-3p, hsa-miR-4703-5p, hsa-miR-4710, hsa-miR-4713-5p, hsa-miR-4714-5p, hsa-miR-4723-3p, hsa-miR-4726-3p, hsa-miR-4729, hsa-miR-4740-5p, hsa-miR-4755-5p, hsa-miR-4763-3p, hsa-miR-4766-3p, hsa-miR-4774-3p, hsa-miR-4777-5p, hsa-miR-4789-3p, hsa-miR-4793-3p, hsa-miR-484, hsa-miR-486-3p, hsa-miR-491-3p,
hsa-miR-494-3p, hsa-miR-497-5p, hsa-miR-498-5p, hsa-miR-5002-5p, hsa-miR-5006-3p, hsa-miR-5010-3p, hsa-miR-5011-5p, hsa-miR-507, hsa-miR-508-5p, hsa-miR-512-3p, hsa-miR-513b-5p, hsa-miR-518a-5p, hsa-miR-518d-5p, hsa-miR-518e-5p, hsa-miR-518f-5p, hsa-miR-519a-3p, hsa-miR-519a-5p, hsa-miR-519b-3p, hsa-miR-519b-5p, hsa-miR-519c-3p, hsa-miR-519c-5p, hsa-miR-519d-3p, hsa-miR-520a-3p, hsa-miR-520b-3p, hsa-miR-520c-3p,
hsa-miR-520c-5p, hsa-miR-520d-3p, hsa-miR-520e-3p, hsa-miR-520g-3p, hsa-miR-520g-5p, hsa-miR-520h, hsa-miR-522-5p, hsa-miR-523-5p, hsa-miR-526a-5p, hsa-miR-526b-3p, hsa-miR-526b-5p, hsa-miR-527, hsa-miR-532-3p, hsa-miR-532-5p, hsa-miR-539-5p, hsa-miR-541-3p, hsa-miR-544a, hsa-miR-548ac, hsa-miR-548ae-3p, hsa-miR-548ah-3p, hsa-miR-548aj-3p, hsa-miR-548am-3p, hsa-miR-548aq-3p, hsa-miR-548az-5p, hsa-miR-548bb-3p,
hsa-miR-548d-3p, hsa-miR-548h-3p, hsa-miR-548j-3p, hsa-miR-548t-5p, hsa-miR-548x-3p, hsa-miR-548z, hsa-miR-551b-5p, hsa-miR-557, hsa-miR-558, hsa-miR-5582-3p, hsa-miR-5584-3p, hsa-miR-569, hsa-miR-5692b, hsa-miR-5692c, hsa-miR-5696, hsa-miR-5699-3p, hsa-miR-5707, hsa-miR-578, hsa-miR-580-3p, hsa-miR-580-5p, hsa-miR-586, hsa-miR-592, hsa-miR-596, hsa-miR-597-5p, hsa-miR-6076,
hsa-miR-6086, hsa-miR-615-3p, hsa-miR-618, hsa-miR-619-5p, hsa-miR-623, hsa-miR-629-3p, hsa-miR-650, hsa-miR-6506-5p, hsa-miR-6507-5p, hsa-miR-6511a-5p, hsa-miR-6512-3p, hsa-miR-654-5p, hsa-miR-655-5p, hsa-miR-665, hsa-miR-670-3p, hsa-miR-6720-5p, hsa-miR-6721-5p, hsa-miR-6735-5p, hsa-miR-6740-3p, hsa-miR-6741-3p, hsa-miR-6748-3p, hsa-miR-6758-5p, hsa-miR-6764-5p, hsa-miR-6769a-5p, hsa-miR-6769b-3p,
hsa-miR-6769b-5p, hsa-miR-6771-3p, hsa-miR-6776-5p, hsa-miR-6778-3p, hsa-miR-6780a-3p, hsa-miR-6783-3p, hsa-miR-6797-3p, hsa-miR-6801-3p, hsa-miR-6810-3p, hsa-miR-6814-5p, hsa-miR-6823-5p, hsa-miR-6826-3p, hsa-miR-6838-5p, hsa-miR-6840-3p, hsa-miR-6849-3p, hsa-miR-6856-5p, hsa-miR-6857-3p, hsa-miR-6859-5p, hsa-miR-6861-5p, hsa-miR-6867-3p, hsa-miR-6875-3p, hsa-miR-6879-5p, hsa-miR-6881-3p, hsa-miR-6882-3p, hsa-miR-6890-3p,
hsa-miR-7111-3p, hsa-miR-7151-3p, hsa-miR-7152-5p, hsa-miR-744-5p, hsa-miR-766-3p, hsa-miR-7703, hsa-miR-7843-5p, hsa-miR-7845-5p, hsa-miR-7855-5p, hsa-miR-8084, hsa-miR-8485, hsa-miR-877-3p, hsa-miR-92a-2-5p, hsa-miR-92a-3p, hsa-miR-92b-3p, hsa-miR-93-3p, hsa-miR-93-5p, hsa-miR-942-5p, hsa-miR-96-3p, hsa-miR-98-5p

microRNA set: Fatty acid biosynthesis
